Organism: Mus musculus
Source: CellMarker 2.0
Tissue: Brain
Condition: normal

Marker genes (1):
- Ucma (upper zone of growth plate and cartilage matrix associated): experiment (PMID 33057193)

Cell type: Lamina terminalis astrocyte, Brain
Papers: The cellular basis of distinct thirst modalities. Nature 2020 (PMID 33057193)
